Relations of Homo sapiens HPRT1 in curated interaction databases, through Pathway Commons

HPRT1 interacts with AAR2 (BioGRID) [PMID 28515276]; ACE2 (BioGRID) [PMID 36057605]; AGR2 (BioGRID) [PMID 30575818]; AIMP2 (BioGRID) [PMID 35546148]; ANXA5 (IntAct/BioGRID) [PMID 27173435]; ANXA6 (BioGRID) [PMID 22863883]; APRT (BioGRID) [PMID 22939629]; ASXL1 (BioGRID) [PMID 36180891]; ASXL2 (BioGRID) [PMID 36180891]; ASXL3 (BioGRID) [PMID 36180891]; ATF1 (BioGRID) [PMID 25192599]; ATG5 (IntAct) [PMID 17353931]; ATP5F1A (BioGRID) [PMID 35831314]; BAG1 (BioGRID) [PMID 34428256]; BAP1 (BioGRID) [PMID 35446349]; BIRC3 (BioGRID) [PMID 30948266]; BRCA1 (BioGRID) [PMID 34591612]; BSG (BioGRID) [PMID 34709727]; CASP9 (IntAct/BioGRID) [PMID 31980649]; CCNF (BioGRID) [PMID 33729478, 36114006]; CFTR (IntAct) [PMID 29924966, 36012204]; CUL3 (IntAct/BioGRID) [PMID 21145461, 35563538]; CUL5 (IntAct/BioGRID) [PMID 21145461]; CUL7 (BioGRID) [PMID 24711643]; DDRGK1 (BioGRID) [PMID 32807901].
HPRT1 interacts with DLD (IntAct/BioGRID) [PMID 29128334]; DNM1L (IntAct/BioGRID) [PMID 29128334]; EEF2KMT (IntAct/BioGRID) [PMID 32296183]; EFCAB3 (IntAct/BioGRID) [PMID 32296183]; EGLN3 (BioGRID) [PMID 26972000]; EIF1B (IntAct/BioGRID) [PMID 17353931]; EIF6 (BioGRID) [PMID 22863883]; ELOVL1 (BioGRID) [PMID 35271311]; EPB41 (IntAct) [PMID 17353931]; EWSR1 (BioGRID) [PMID 24999758]; FANCA (BioGRID) [PMID 14499622]; FAT3 (BioGRID) [PMID 22939629]; FTSJ1 (IntAct) [PMID 17353931]; FUS (BioGRID) [PMID 25192599]; FXR1 (IntAct/BioGRID) [PMID 21653829]; GABARAP (IntAct) [PMID 20562859]; GABARAPL1 (IntAct) [PMID 20562859]; GABARAPL2 (IntAct) [PMID 17353931]; GLRX (BioGRID) [PMID 33961781]; GNMT (IntAct/BioGRID) [PMID 32296183]; GOT1 (BioGRID) [PMID 22863883]; GPI (IntAct/BioGRID) [PMID 27173435]; HERC5 (BioGRID) [PMID 35671810]; HEXIM1 (BioGRID) [PMID 29845934]; HLA-B (IntAct) [PMID 17353931].
HPRT1 interacts with HSD17B10 (IntAct/BioGRID) [PMID 29128334]; HTT (IntAct) [PMID 32814053]; HUS1 (IntAct/BioGRID) [PMID 17353931]; IKBKE (IntAct) [PMID 17353931]; ISCU (IntAct/BioGRID) [PMID 25416956, 31515488]; JUN (IntAct) [PMID 25609649]; KAT6A (BioGRID) [PMID 36180891]; LGALS9 (BioGRID) [PMID 31995728]; LMTK3 (IntAct/BioGRID) [PMID 35384245]; LRRK2 (IntAct/BioGRID) [PMID 31046837]; MAP1LC3B (BioGRID) [PMID 33545068]; MAP3K7 (IntAct/BioGRID) [PMID 32707033]; MAPT (IntAct) [PMID 35063084]; MCC (IntAct/BioGRID) [PMID 17353931]; MCM2 (BioGRID) [PMID 25963833]; MIF (BioGRID) [PMID 35271311]; MTAP (BioGRID) [PMID 22863883]; MYC (BioGRID) [PMID 35013218]; MYCN (BioGRID) [PMID 35013218]; NANS (IntAct/BioGRID) [PMID 27173435]; NBR1 (BioGRID) [PMID 33545068]; NFKB1 (IntAct) [PMID 25609649]; NME2 (BioGRID) [PMID 22863883]; NR2C2 (BioGRID) [PMID 30463901]; NTAQ1 (IntAct/BioGRID/HPRD) [PMID 16189514, 19060904, 25416956, 31515488, 32296183].
HPRT1 interacts with OTUB1 (IntAct) [PMID 26752685]; PA2G4 (IntAct/BioGRID) [PMID 27173435]; PHB1 (BioGRID) [PMID 27025967]; PIH1D1 (BioGRID) [PMID 28515276]; PLEKHA4 (BioGRID) [PMID 31091453]; PPA1 (IntAct/BioGRID) [PMID 27173435]; PPAT (BioGRID) [PMID 26344197]; PPID (BioGRID) [PMID 22863883]; PRKAB1 (IntAct) [PMID 17353931]; PRKCZ (IntAct/BioGRID) [PMID 32707033]; PRKD2 (IntAct/BioGRID) [PMID 32707033]; PRKN (BioGRID) [PMID 35256949, 35509820]; PRMT1 (BioGRID) [PMID 34728620]; PRTFDC1 (IntAct/BioGRID/HPRD) [PMID 16189514, 25416956, 25910212, 28514442, 31515488, 32296183 and 1 more]; PSAT1 (BioGRID) [PMID 22863883]; PTGES3 (BioGRID) [PMID 22863883]; RAB14 (BioGRID) [PMID 35831314]; RAC2 (BioGRID) [PMID 31871319]; RBM39 (BioGRID) [PMID 28302793]; RECQL4 (BioGRID) [PMID 29229926]; RHOB (BioGRID) [PMID 31871319]; RHOC (BioGRID) [PMID 31871319]; RIN3 (IntAct/BioGRID) [PMID 32552912]; RUFY1 (BioGRID) [PMID 36282215]; SAR1B (BioGRID) [PMID 35271311].
HPRT1 interacts with SDCBP (IntAct/BioGRID) [PMID 25416956, 31515488, 32296183]; SHARPIN (IntAct/BioGRID) [PMID 30561431]; SNAI1 (BioGRID) [PMID 29331416]; SNCA (BioGRID) [PMID 22863883]; SOX2 (BioGRID) [PMID 34732716]; SPG21 (IntAct/BioGRID) [PMID 32296183]; SPRED1 (IntAct) [PMID 32814053]; SREK1IP1 (IntAct/BioGRID) [PMID 32296183]; STAU1 (BioGRID) [PMID 30948266]; TEK (IntAct/BioGRID) [PMID 35384245]; TENT5C (BioGRID) [PMID 32963011]; TNFRSF14 (IntAct) [PMID 17353931]; TRAF6 (IntAct) [PMID 17353931]; TRIM28 (BioGRID) [PMID 29955894]; TRIM67 (BioGRID) [PMID 36215168]; UBE2M (BioGRID) [PMID 28581483]; UBE2N (IntAct/BioGRID) [PMID 27173435]; UBE2O (BioGRID) [PMID 36273042]; USP14 (BioGRID) [PMID 30425250]; VCP (BioGRID) [PMID 35562734]; VHL (IntAct) [PMID 17353931]; WWOX (BioGRID) [PMID 30619736]; ZRANB1 (BioGRID) [PMID 35944360].